SKN-3
Homo sapiens, Harmonizome dataset COSMIC Cell Line Gene CNV Profiles

cell line derived from -666 (Catalogue of Somatic Mutations In Cancer)

Set type: cell line
Association: gene-cell line associations by copy number variation of gene across cell lines
Measurement: copy number variation by microarray

High copy number (80):
MKRN2, RAF1, C19orf33, PPP1R14A, RASGRP4, YIF1B, SPINT2, ZFP30, PSMD8, GGN, KCNK6, SPRED3, TSLIG3C, CATSPERG, DPF1, SYCN, IFNL2, ACTN4, IFNL3, EIF3K, MAP4K1, PAK4, LGALS7, CAPN12, NCCRP1,
ACP7, IFNL4, RYR1, RINL, SARS2, FBXO27, SIRT2, ECH1, FBXO17, MRPS12, HNRNPL, NFKBIB, ZNF781, TTC9B, LRFN1, MAP3K10, CCNP, IFNL1, AKT2, ZNF780B, ZNF780A, GMFG, LEUTX, PLEKHG2, PAF1,
RPS16, SELENOV, SUPT5H, EID2, LGALS13, SAMD4B, MED29, ZFP36, ZNF546, FBL, PSMC4, TIMM50, FCGBP, DYRK1B, EID2B, MIR4530, DLL3, CLC, LGALS16, LOC100129935, LGALS17A, LGALS14, LGALS4, LGALS7B, WDR87,
LOC100631378, SIPA1L3, ZNF573, ZNF607, LOC644554

Low copy number (4):
TMPRSS11E, FTHL18P, FAM47C, DMD
